# (RS)-PPG

Organism: Homo sapiens
Source: Probes & Drugs

Targets (5):
- FFP: biochemical pActivity 4.25
- GRM4 (glutamate metabotropic receptor 4): agonist; biochemical pActivity 5.3; cellular pActivity 5.33
- GRM6 (glutamate metabotropic receptor 6): agonist; biochemical pActivity 5.3; cellular pActivity 5.33
- GRM7 (glutamate metabotropic receptor 7): agonist; cellular pActivity 4.32
- GRM8 (glutamate metabotropic receptor 8): agonist; biochemical pActivity 6.7; cellular pActivity 6.68
